GATOR2 complex
Candida parapsilosis CDC317, Gene Ontology annotations

A multiprotein subcomplex of the GATOR complex that regulates TORC1 signaling by interacting with the Rag GTPase. In human, this complex consists of WDR24, WDR59, MIOS, SEH1L, and SEC13. In S. cerevisiae, this complex is referred to as SEACAT and contains the Sea2p, Sea3p, Sea4p, Seh1p, Sec13p proteins.

Identifier: GO:0061700
Synonyms: SEACAT complex
Parent terms: is a protein-containing complex; part of Seh1-associated complex
Aspect: cellular component
Evidence codes: IEA electronic annotation

Genes annotated directly: part of, IEA (5):
CPAR2_200340 CPAR2_801550 CPAR2_806030 SEC13 SEH1
